# mitochondrial respirasome assembly

Organism: Xenopus tropicalis
Source: Gene Ontology annotations
Aspect: biological process
Evidence codes: IBA biological aspect of ancestor; IEA electronic annotation

The aggregation, arrangement and bonding together of respiratory enzyme complexes I, III and IV of the mitochondrial inner membrane to form a large supercomplex.

Genes annotated directly (2):
- cox7a2l (cytochrome c oxidase subunit VIIa polypeptide 2 like): acts upstream of or within, IEA
- rab5if (RAB5 interacting factor): acts upstream of or within, IEA

Genes annotated directly: involved in, IBA (4):
higd1a, higd1b, higd1c, higd2a

Identifier: GO:0097250
Synonyms: mitochondrial respiratory chain supercomplex assembly; mitochondrial respiratory supercomplex assembly
Parent terms: is a mitochondrion organization; is a mitochondrial respiratory chain complex assembly
